Gene list: lysosomal transport
Species: Homo sapiens
Database: Harmonizome dataset GO Biological Process Annotations 2025
Description: The directed movement of substances into, out of or within a lysosome. (Gene Ontology, GO_0007041)
Link: http://amigo.geneontology.org/amigo/term/GO:0007041
Set type: biological process
Association: gene-biological process associations from curated gene annotations
Measurement: association by literature curation

Genes (71):
ALS2, ANKFY1, ANKRD44, AP1G1, AP3D1, AP3M1, AP4M1, ARL8B, ATG14, ATP13A2, BECN1, C1D, C9orf72, CCDC91, CHMP1A, CHMP1B, CHMP2A, CHMP2B, CHMP4B, CHMP4C, CHMP5, CHMP6, CHMP7, CLN3, EHD3,
GAK, GCC2, GGA3, GRN, HGS, HGSNAT, HSPA1A, IGF2R, LAMP1, LAPTM5, LYSET, M6PR, NAGPA, NCOA4, NEDD4, NPC1, PCSK9, PIK3C3, PIK3R4, PINK1, PLEKHM1, PRKN, RAB7A, RBSN, RNF103-CHMP3,
SCARB2, SFTPA2, SLC17A9, SLC30A2, SLC30A3, SLC30A4, SNX16, SORL1, SORT1, SPTBN5, TMEM106B, UBE2Z, VPS35, VPS39, VPS41, VPS4A, VPS51, VPS52, VPS53, VPS54, ZFYVE16
